GO term: carbohydrate metabolic process
Species: Arabidopsis thaliana
Database: Gene Ontology annotations
Description: The chemical reactions and pathways involving carbohydrates, any of a group of organic compounds based of the general formula Cx(H2O)y.
Identifier: GO:0005975
Synonyms: carbohydrate metabolism
Parent terms: is a primary metabolic process
Child terms with annotated genes: polysaccharide metabolic process (487); monosaccharide metabolic process (157); hexitol metabolic process (1); glycerol metabolic process (7); glyoxylate cycle (3); oligosaccharide metabolic process (81); carbohydrate biosynthetic process (333); carbohydrate catabolic process (290); carbohydrate phosphorylation (3)
Aspect: biological process
Further genes annotated only to more specific terms: 563
Evidence codes: IBA biological aspect of ancestor; IDA direct assay; IEA electronic annotation; IGI genetic interaction; IMP mutant phenotype; TAS traceable author statement

Genes annotated directly (21):
- SWEETIE (HEAT repeat-containing protein): acts upstream of or within, IMP PMID:18452589 | involved in, IEA; IBA
- PIP5K9 (phosphatidyl inositol monophosphate 5 kinase): acts upstream of or within, IMP PMID:17220200
- TPI (triosephosphate isomerase): acts upstream of or within, IDA PMID:12881492
- EMB2729 (Alpha amylase family protein): acts upstream of or within, IMP PMID:20377688 | involved in, IEA; IBA
- GAPCP-1 (glyceraldehyde-3-phosphate dehydrogenase of plastid 1): acts upstream of or within, IMP PMID:19675149 | involved in, IEA
- RCP1 (root cap 1 (RCP1)): acts upstream of or within, IMP PMID:19776162
- CIB22 (LYR family of Fe/S cluster biogenesis protein): acts upstream of or within, IMP PMID:21035093
- NANA (Eukaryotic aspartyl protease family protein): acts upstream of or within, IMP PMID:22987884
- GAPCP-2 (glyceraldehyde-3-phosphate dehydrogenase of plastid 2): acts upstream of or within, IMP PMID:19675149 | involved in, IEA
- TAG1 (membrane bound O-acyl transferase (MBOAT) family protein): acts upstream of or within, IMP PMID:12114588
- CINV1 (cytosolic invertase 1): acts upstream of or within, IMP PMID:17220200 | involved in, IEA
- PGM: acts upstream of or within, IMP PMID:19776162 | involved in, IEA; IBA
- AT3G05170 (Phosphoglycerate mutase family protein): involved in, TAS PMID:15737980
- AT1G63290 (Aldolase-type TIM barrel family protein): involved in, IEA; IBA
- UGD2 (UDP-glucose 6-dehydrogenase family protein): acts upstream of or within, IGI with UGD3 PMID:21949134
- PGM3 (Phosphoglucomutase/phosphomannomutase family protein): acts upstream of or within, IDA PMID:20959421 | involved in, IEA; IBA
- UGD3 (UDP-glucose 6-dehydrogenase family protein): acts upstream of or within, IGI with AT3G29630 PMID:21949134
- PGM2 (Phosphoglucomutase/phosphomannomutase family protein): acts upstream of or within, IDA PMID:20959421 | involved in, IEA; IBA
- RPE (D-ribulose-5-phosphate-3-epimerase): involved in, IEA; IBA
- AT3G56310 (Melibiase family protein): acts upstream of or within, IDA PMID:28981776 | involved in, IEA
- AT5G18200 (putative galactose-1-phosphate uridyltransferase): acts upstream of or within, TAS PMID:16519510

Genes annotated directly: involved in, IEA (436):
A/N-InvA A/N-InvB A/N-InvC A/N-InvD A/N-InvF ADPG1 AGAL1 AGAL2 AMY1 AMY2 AMY3 ARA1 AT1G02360 AT1G02460 AT1G05650 AT1G05660 AT1G09010 AT1G09880 AT1G09890 AT1G09910 AT1G10050 AT1G10640 AT1G11820 AT1G12230 AT1G17150
AT1G18270 AT1G19170 AT1G23460 AT1G24320 AT1G27520 AT1G30080 AT1G32860 AT1G33220 AT1G33700 AT1G43080 AT1G43090 AT1G43100 AT1G47845 AT1G48100 AT1G56190 AT1G56680 AT1G56710 AT1G60590 AT1G62660 AT1G64760 AT1G65570 AT1G66250 AT1G70500 AT1G70820 AT1G73740
AT1G77780 AT1G77790 AT1G78060 AT1G78400 AT1G80140 AT1G80170 AT2G01630 AT2G04060 AT2G04062 AT2G05790 AT2G14690 AT2G15450 AT2G15460 AT2G15470 AT2G16230 AT2G16730 AT2G16790 AT2G19440 AT2G22620 AT2G23900 AT2G26600 AT2G26620 AT2G27500 AT2G33160 AT2G39640
AT2G40310 AT2G43580 AT2G43590 AT2G43600 AT2G43610 AT2G43620 AT2G43860 AT2G43870 AT2G43880 AT2G43890 AT3G01260 AT3G01590 AT3G01850 AT3G04010 AT3G06770 AT3G07320 AT3G07690 AT3G07820 AT3G07830 AT3G07840 AT3G07850 AT3G13560 AT3G14040 AT3G15720 AT3G15800
AT3G16850 AT3G17940 AT3G19620 AT3G23770 AT3G24180 AT3G24330 AT3G26380 AT3G26610 AT3G26720 AT3G42153 AT3G42155 AT3G42850 AT3G42950 AT3G45940 AT3G46570 AT3G47000 AT3G47010 AT3G47040 AT3G47050 AT3G47800 AT3G48950 AT3G49880 AT3G54440 AT3G55430 AT3G55780
AT3G57790 AT3G59850 AT3G61490 AT3G61610 AT3G61810 AT3G62110 AT3G62710 AT4G01040 AT4G01700 AT4G01890 AT4G03200 AT4G08160 AT4G10060 AT4G13760 AT4G16260 AT4G17180 AT4G18180 AT4G18340 AT4G19720 AT4G19730 AT4G19740 AT4G19750 AT4G19760 AT4G19770 AT4G19800
AT4G19820 AT4G23500 AT4G23730 AT4G23820 AT4G24430 AT4G25900 AT4G26830 AT4G29360 AT4G30310 AT4G31140 AT4G32370 AT4G32375 AT4G32380 AT4G33440 AT4G33810 AT4G33820 AT4G33830 AT4G33840 AT4G33860 AT4G34480 AT4G35670 AT4G37950 AT4G38030 AT4G38300 AT4G38650
AT5G04885 AT5G09700 AT5G10560 AT5G11720 AT5G12950 AT5G12960 AT5G13980 AT5G14500 AT5G14650 AT5G15140 AT5G17200 AT5G17530 AT5G18220 AT5G20390 AT5G20560 AT5G20870 AT5G20940 AT5G20950 AT5G24318 AT5G27530 AT5G39910 AT5G41870 AT5G42720 AT5G43710 AT5G44830
AT5G44840 AT5G48140 AT5G49215 AT5G49900 AT5G52190 AT5G55180 AT5G56590 AT5G57330 AT5G57655 AT5G58090 AT5G58480 AT5G64380 AT5G64790 AT5G66150 AT5G66530 AT5G67460 AT5G67540 ATA27 ATBETAFRUCT4 ATBFRUCT1 ATHXK4 BETAG4 BG1 BG3 BG5
BGAL1 BGAL10 BGAL11 BGAL12 BGAL14 BGAL15 BGAL16 BGAL17 BGAL2 BGAL3 BGAL4 BGAL5 BGAL7 BGAL8 BGAL9 BGL2 BGLU1 BGLU10 BGLU11 BGLU12 BGLU13 BGLU14 BGLU15 BGLU16 BGLU17
BGLU18 BGLU19 BGLU2 BGLU21 BGLU22 BGLU24 BGLU25 BGLU27 BGLU28 BGLU29 BGLU3 BGLU31 BGLU32 BGLU33 BGLU34 BGLU35 BGLU36 BGLU4 BGLU40 BGLU41 BGLU42 BGLU43 BGLU44 BGLU45 BGLU46
BGLU47 BGLU5 BGLU6 BGLU7 BGLU8 BGLU9 BG_PPAP BXL1 BXL2 BXL3 CEL2 CEL3 CEL5 CHI CHIA ChiC CINV2 CTL2 CWINV2 cwINV4 CWINV5 cwINV6 DBE1 DET1 DIN2
DIN9 DPE1 DPE2 DRT101 DRT102 EMB2024 EP3 EXGT-A3 FBP FRUCT5 FUC1 FUC95A GALK GAPC1 GAPC2 GCL1 GCL2 GCS1 GH9A1 GH9A3 GH9A4 GH9B1 GH9B10 GH9B11 GH9B12
GH9B13 GH9B14 GH9B15 GH9B16 GH9B17 GH9B18 GH9B5 GH9B6 GH9B7 GH9B8 GH9B9 GH9C1 GH9C2 GH9C3 GLY1 GMII GPCR GPDHC1 GPDHp HCEF1 HCHIB HEXO1 HEXO2 HEXO3 HGL1
HKL1 HKL3 HXK1 HXK2 HXK3 INV-E INVH ISA1 ISA3 KOR2 LDA MEE31 MEE48 MNS1 MNS2 MNS3 MUM2 NDF5 NHO1 PARG2 PEN2 PGA4 PGAZAT PGK1 PGL1
PGL2 PGL4 PGL5 PHS1 PHS2 PnsB2 POM1 PRK PYK10 QRT2 RSW3 RXF12 SBE2.1 SBE2.2 SBPASE SETH3 SFR2 SGT TCH4 TEJ TGG1 TGG2 TGG3 TRA2 TRE1
UGT80B1 XK-1 XK-2 XTH1 XTH10 XTH11 XTH12 XTH13 XTH14 XTH15 XTH16 XTH17 XTH18 XTH19 XTH2 XTH20 XTH21 XTH24 XTH25 XTH26 XTH28 XTH29 XTH3 XTH30 XTH31
XTH32 XTH33 XTH4 XTH5 XTH6 XTH7 XTH8 XTH9 XTR6 XYL1 XYL4

Genes annotated directly: involved in, IBA (7):
- ATCS (Citrate synthase family protein)
- CSY1 (citrate synthase 1)
- CSY2 (citrate synthase 2)
- CSY3 (citrate synthase 3)
- CSY5 (citrate synthase 5)
- iPGAM1 (Phosphoglycerate mutase, 2,3-bisphosphoglycerate-independent)
- iPGAM2 (Phosphoglycerate mutase, 2,3-bisphosphoglycerate-independent)
